Organism: Homo sapiens
Source: CellMarker 2.0
Tissue: Nasopharynx
Condition: Nasopharyngeal Cancer

Marker genes (1):
- NKG7 (natural killer cell granule protein 7): experiment (PMID 33750785)

Cell type: Cytotoxic T cell, Nasopharynx, Nasopharyngeal Cancer
Cell Ontology: CL:0000910
Papers: Comprehensive single-cell sequencing reveals the stromal dynamics and tumor-specific characteristics in the microenvironment of nasopharyngeal carcinoma. Nature communications 2021 (PMID 33750785)
